Organism: Homo sapiens
Source: Enrichr library Enrichr Users Contributed Lists 2020
Set type: gene lists contributed by users
Resource: https://maayanlab.cloud/Enrichr

Genes (34):
ECHDC1, PHKB, KAT6B, ADRA2A, UBE2L3, GPRIN1, PRKCQ, SLC39A11, NOTCH2, GATA3, NFRKB, TNK2, NANP, RNF146, PDE7B, ABL1, SMG1, BET1, ASPH, UBE2L5, LIG1, ITPR2, SIAH2, LIG4, FGFR2,
PPFIA4, PINK1, POLQ, DOCK1, RBFOX1, CCDC162P, POLK, HDAC8, JAKMIP3

Gene set: BRCAX gene enrichment analysis
